# proton-transporting V-type ATPase, V0 domain

Organism: Canis lupus familiaris
Source: Gene Ontology annotations
Aspect: cellular component
Evidence codes: IEA electronic annotation

A protein complex that forms part of a proton-transporting V-type ATPase and mediates proton transport across a membrane. The V0 complex consists of at least four different subunits (a,c,d and e); six or more c subunits form a proton-binding rotor ring.

Genes annotated directly: part of, IEA (12):
- A0A8I3PBP9
- A0A8I3PSX8
- ATP6V0A1 (ATPase H+ transporting V0 subunit a1)
- ATP6V0A2 (ATPase H+ transporting V0 subunit a2)
- ATP6V0A4 (ATPase H+ transporting V0 subunit a4)
- ATP6V0B (ATPase H+ transporting V0 subunit b)
- ATP6V0C (ATPase H+ transporting V0 subunit c)
- ATP6V0D1 (ATPase H+ transporting V0 subunit d1)
- ATP6V0D2 (ATPase H+ transporting V0 subunit d2)
- ATP6V0E1 (ATPase H+ transporting V0 subunit e1)
- LOC102152234 (V-type proton ATPase subunit e 1-like)
- TCIRG1 (T cell immune regulator 1, ATPase H+ transporting V0 subunit a3)

Further genes annotated to more specific terms (1):
RNASEK

Identifier: GO:0033179
Parent terms: is a proton-transporting two-sector ATPase complex, proton-transporting domain; part of proton-transporting V-type ATPase complex
Child terms with annotated genes: vacuolar proton-transporting V-type ATPase, V0 domain (9)
